rac1
Homo sapiens, Harmonizome dataset GeneRIF Biological Term Annotations

ras-related C3 botulinum toxin substrate 1 (rho family, small GTP binding protein Rac1). The protein encoded by this gene is a GTPase which belongs to the RAS superfamily of small GTP-binding proteins. Members of this superfamily appear to regulate a diverse array of cellular events, including the control of cell growth, cytoskeletal reorganization, and the activation of protein kinases. Two transcript variants encoding different isoforms have been found for this gene. [provided by RefSeq, Mar 2009] (NCBI Entrez Gene Database, 5879)

Set type: biological term
Association: gene-biological term associations from literature-supported statements describing functions of genes
Measurement: association by literature curation

Genes (360):
TGFB1, PTGS2, NOD1, MYD88, LIMS1, PRKCZ, VEGFA, GJA1, NR1H2, ITGA3, ARF1, HMGB1, RAP1GDS1, COL1A2, ADAM10, MMP9, SLIT2, DOCK2, CCN2, NPM1, AGER, SLC5A5, KDR, COL1A1, TIMP2,
SMAD2, NAV1, CCR5, FLNA, LAMC2, STAT3, IQGAP1, DAPP1, RAC1, HRAS, RELB, CFTR, PIK3R1, CLIP1, ARHGEF4, MARCKS, RHOG, PIK3C2A, ITGAV, PLAUR, PPARG, RGS3, NCF2, PXN, MAPK7,
PLCG1, MVK, SFRP1, F2, HACE1, MAPK11, DUSP1, CSF3, SH3RF3, CRKL, YWHAZ, TIAM1, ACTG1, CDKN1A, RAPGEF3, SOD1, MAPK1, NECTIN4, FMNL1, TSC2, TNF, ECT2, FERMT3, MCF2L, CTTN,
DOCK1, KLF6, PRPS1L1, ACTB, IL1R1, ACTN1, PRKD1, GIT1, SNTA1, TEK, ARHGDIA, SPATA13, TIRAP, SEMA3F, AKT1, MYADM, OLR1, RUNX1, USP6, PLD2, RAP1A, AKT3, ICOS, RCC2, PYGM,
CHN2, MIR146A, MIR142, APP, ARHGAP12, ARFIP2, NR1H3, NGEF, CTNNB1, PLD1, RND1, CORO1A, ICMT, NOX5, PTEN, CXCR2, CCN3, NFE2L2, MIF, CXCL12, ARL2BP, NEDD9, MIR320A, CD40LG, ARHGDIB,
IL1B, NCK1, ANGPT1, TNFRSF19, SMO, CCND1, DGKZ, IKBKG, NEU3, DOCK10, ITGB4, CORO1C, KRAS, DNM1, TLR2, BIRC5, PEA15, S100A10, ACTA1, PLXNB1, ENAH, SOS1, NOS3, RAP1B, PRKCE,
FZD5, HGF, FGF2, FZD7, NGF, SRC, MIR200B, CYFIP2, ARL1, DSG3, ZYX, CYCS, CDC42EP2, HIF1A, VAV2, FZD2, TNFSF12, ITGA6, MMP1, EIF5A2, ELMO1, ARHGAP44, ITGB2, PIK3CG, PACSIN2,
PIK3CA, SRGAP3, ABI1, CGNL1, DNM2, MAPK3, NRG1, BRAF, ETV6, RAC2, S1PR1, CAV1, MTMR3, BCL6, WNK2, VASP, KMT2A, PLXNB3, GIT2, RAC3, WIF1, PTK2, TIAM2, CHRM3, SHC1,
JUN, PDE2A, ITGB6, PTK2B, CDH1, SEMA5A, PSD, KNG1, SMAD3, EGF, PRKCI, NHERF1, TLR4, EHD2, GPR55, SHH, CD44, HSP90AB1, MACC1, ARAP2, CHN1, BECN1, MARK2, RHOD, PLCB2,
CFL1, ALK, PTPRA, OCM, NLRP3, RHOF, AGT, TRAF6, ERBB2, GSK3B, MAPK8IP3, ILK, PDGFRA, ARHGAP35, DOCK3, NEK3, MTSS2, PPP5C, CXCR4, PIP5K1A, PKN1, THBS2, SYNJ2, MLLT3, SNX5,
FPR1, ITGA5, PAK2, PLCD1, RAB7A, RACGAP1, BIRC3, NCF1, XIAP, BCL2, IGF1R, MYC, GULP1, CD81, PIK3CB, NOX3, RHOA, EZR, RAF1, SH3YL1, CDC42, STAP2, SERPINB5, NFKB1, TYK2,
PIKFYVE, PAK1, TIPE2, MTOR, CDKN1B, TACSTD2, VAV1, ARF6, CLEC1B, FAS, CDH13, DST, CXCL8, PLAU, IGF2R, ARHGAP24, SNX2, S1PR3, GDI1, DIAPH1, MET, FRMPD4, GNAQ, ARHGAP15, LRRK2,
PODXL, MMP14, MAPK8, CD151, BCAR1, SERPINE1, CD82, MAP3K11, GLI1, PAK4, ATP6V1E1, NOX1, CYBB, BZW1, IFNG, EPS8, PLA2G4B, FRMD7, PLEKHG4, PTK6, AIF1, NEWENTRY, WNT5A, MMP2, SLC9A1,
CDH2, NXPH1, SOX9, ROCK1, PHF8, BAD, SRGAP1, CCDC125, DCC, ITGB1, ALS2, F2R, CYLD, TRIO, NET1, DOCK4, ITGB3, CYFIP1, CTNND2, PARVB, SPRY2, ARHGEF18, EGFR, WASF1, DEF6,
DOCK6, SERPINF1, ICAM1, RPA3, JAK2, FZD4, PRKG1, IL2, RPS6KB1, ARHGEF7
